GO term: protein kinase A catalytic subunit binding
Species: Homo sapiens
Database: Gene Ontology annotations
Description: Binding to one or both of the catalytic subunits of protein kinase A.
Identifier: GO:0034236
Synonyms: PKA catalytic subunit binding
Parent terms: is a protein kinase binding; is a protein kinase A binding
Aspect: molecular function
Evidence codes: IBA biological aspect of ancestor; IDA direct assay; IEA electronic annotation; IPI physical interaction; ISS sequence or structural similarity

Genes annotated directly (13):
- CSK (C-terminal Src kinase): enables, IPI with PRKACA PMID:17911601
- EZR (ezrin): enables, IPI with PRKACA PMID:17911601
- GSK3A (glycogen synthase kinase 3 alpha): enables, IPI with PRKACA PMID:11035810; IEA
- GSK3B (glycogen synthase kinase 3 beta): enables, IPI with PRKACA PMID:11035810; IEA
- KCNQ1 (potassium voltage-gated channel subfamily Q member 1): enables, IDA (occurs in heart) PMID:11799244
- PKIA (cAMP-dependent protein kinase inhibitor alpha): enables, IPI with PRKACA PMID:21812984; IEA
- PRKAR1A (protein kinase cAMP-dependent type I regulatory subunit alpha): enables, IPI with PRKACA PMID:17911601; IPI with PRKACA PMID:21812984; IPI with PRKACA (occurs in sperm) PMID:21812984; IBA; 1 more
- PRKAR1B (protein kinase cAMP-dependent type I regulatory subunit beta): enables, IPI with PRKACA PMID:21812984; IBA; IEA
- PRKAR2A (protein kinase cAMP-dependent type II regulatory subunit alpha): enables, IPI with PRKACA PMID:17911601; IPI with PRKACA PMID:21812984; IPI with PRKACA (occurs in sperm) PMID:21812984; IBA; 1 more
- PRKAR2B (protein kinase cAMP-dependent type II regulatory subunit beta): enables, IPI with PRKACA PMID:21812984; IBA; IEA
- RYR2 (ryanodine receptor 2): enables, IDA PMID:10830164
- SMO (smoothened, frizzled class receptor): enables, ISS; IEA
- SOX9 (SRY-box transcription factor 9): enables, IPI with UniProtKB:P05132 PMID:10805756
